Organism: Homo sapiens
Source: Harmonizome dataset HPO Gene-Disease Associations
Set type: phenotype
Association: gene-phenotype associations by mapping disease genes to disease phenotypes
Measurement: association by data aggregation

Genes (18):
ADAMTS2, ATP7A, B3GALT6, COL1A1, COL1A2, COL3A1, COL5A1, COL5A2, EDA, EFEMP2, FKBP14, KIF22, MTAP, PAX2, PLOD1, SLC2A10, TGFBR1, TNXB

Set: soft skin
Subjective impression of increased softness upon palpitation of the skin. (Human Phenotype Ontology, HP_0000977)
Link: http://compbio.charite.de/hpoweb/showterm?id=HP:0000977
